PMC10040566__F2
Homo sapiens, Harmonizome dataset PFOCR Pathway Figure Associations 2024

Th-17 cells and IL-17 in the metastatic spread of breast cancer: As a means of prognosis and therapeutic target (Pathway Figure Optical Character Recognition, )

Study: PMC10040566
Link: https://pfocr.wikipathways.org/figures/PMC10040566__F2.html
Set type: pathway
Association: protein-pathway associations extracted from figures in published literature
Measurement: association by literature curation

Genes (7):
IL17RA, VEGFC, TAB2, IL17RC, MMP19, MMP1, TRAF6
